GO term: spindle elongation
Species: Candida albicans SC5314
Database: Gene Ontology annotations
Description: The cell cycle process in which the distance is lengthened between poles of the spindle.
Identifier: GO:0051231
Parent terms: is a microtubule-based process; is a cell cycle process; part of spindle organization; part of nuclear chromosome segregation
Child terms with annotated genes: mitotic spindle elongation (7)
Aspect: biological process
Evidence codes: IBA biological aspect of ancestor

Genes annotated directly (1):
- KIP1 (Kip1p): involved in, IBA

Further genes annotated to more specific terms (6):
ASE1, CAALFM_C602640CA, KAR3, NUF2, STU2, TUB4
